GO term: protein de-2-hydroxyisobutyrylase activity
Species: Rattus norvegicus
Database: Gene Ontology annotations
Description: Catalysis of the reaction: H2O + N6-(2-hydroxyisobutanoyl)-L-lysyl-[protein] = 2-hydroxy-2-methylpropanoate + L-lysyl-[protein].
Identifier: GO:0160010
Parent terms: is a hydrolase activity, acting on carbon-nitrogen (but not peptide) bonds, in linear amides
Aspect: molecular function
Evidence codes: IEA electronic annotation; ISO sequence orthology; ISS sequence or structural similarity

Genes annotated directly (2):
- Hdac2 (histone deacetylase 2): enables, ISO
- Hdac3 (histone deacetylase 3): enables, ISS; IEA; ISO
